GO term: positive regulation of cell size
Species: Candida albicans SC5314
Database: Gene Ontology annotations
Description: Any process that increases cell size.
Identifier: GO:0045793
Synonyms: up regulation of cell size; up-regulation of cell size; upregulation of cell size
Parent terms: is a regulation of cell size
Aspect: biological process
Evidence codes: IEA electronic annotation

Genes annotated directly (1):
- CDC5 (polo kinase): acts upstream of or within, IEA
